GO0042382 paraspeckles
Homo sapiens, miEAA, miRWalk GO mature

microRNAs (36):
hsa-miR-124-3p, hsa-miR-1229-3p, hsa-miR-192-5p, hsa-miR-18a-3p, hsa-miR-29a-3p, hsa-let-7f-1-3p, hsa-miR-148b-3p, hsa-miR-148a-3p, hsa-miR-193b-3p, hsa-miR-484, hsa-miR-149-5p, hsa-miR-15b-5p, hsa-let-7c-5p, hsa-miR-29b-3p, hsa-miR-375-3p, hsa-miR-30a-5p, hsa-miR-10a-5p, hsa-miR-296-3p, hsa-miR-215-5p, hsa-miR-1301-3p, hsa-miR-26b-5p, hsa-miR-183-5p, hsa-miR-744-5p, hsa-miR-505-5p, hsa-miR-320a-3p,
hsa-miR-17-5p, hsa-miR-615-3p, hsa-miR-30c-2-3p, hsa-miR-20a-5p, hsa-miR-1296-5p, hsa-miR-331-3p, hsa-miR-93-5p, hsa-miR-191-5p, hsa-miR-141-3p, hsa-miR-92b-3p, hsa-miR-92a-3p
